Organism: Homo sapiens
Source: Enrichr library GO Molecular Function 2026
Set type: genes annotated to a Gene Ontology molecular function
Resource: http://www.geneontology.org/

Genes (11):
- SLC25A38 (solute carrier family 25 member 38)
- SLC32A1 (solute carrier family 32 member 1)
- SLC36A1 (solute carrier family 36 member 1)
- SLC36A2 (solute carrier family 36 member 2)
- SLC36A3 (solute carrier family 36 member 3)
- SLC38A1 (solute carrier family 38 member 1)
- SLC38A5 (solute carrier family 38 member 5)
- SLC6A20 (solute carrier family 6 member 20)
- SLC6A5 (solute carrier family 6 member 5)
- SLC6A9 (solute carrier family 6 member 9)
- SLC7A8 (solute carrier family 7 member 8)

Gene list: Glycine Transmembrane Transporter Activity (GO:0015187)
